airway basal cell hyperplasia
Mus musculus, Mouse Genome Informatics, Mammalian Phenotype annotations of single-gene genotypes

increased number of the long-lived multipotent stem cells of the pseudostratified airway epithelium

Identifier: MP:0011115
Synonyms: increased airway basal cell number
Parent terms: is a abnormal airway basal cell morphology

Genes whose perturbation gives this phenotype (1):
- Chrna7 (cholinergic receptor, nicotinic, alpha polypeptide 7): Chrna7<tm1Bay>/Chrna7<tm1Bay> PMID:19808646
